# Elevated expression in Leukemia (cell line group) (part 2 of 2)

Organism: Homo sapiens
Source: Human Protein Atlas

Genes, continued:
- CD84: (group enriched, 11.4 nTPM)
- CELF2: (cancer enhanced, 73.4 nTPM)
- PNPLA1 (patatin like domain 1, omega-hydroxyceramide transacylase): (cancer enhanced, 1.2 nTPM)
- PINLYP: (cancer enhanced, 20.8 nTPM)
- ADGRG5: (cancer enhanced, 11.0 nTPM)
- NR5A1: (group enriched, 3.2 nTPM)
- CPA3: (cancer enriched, 15.3 nTPM)
- TRBV5-6: (cancer enriched, 43.9 nTPM)
- RAG2: (group enriched, 14.1 nTPM)
- FOLR2: (group enriched, 1.8 nTPM)
- ZAP70 (zeta chain of T cell receptor associated protein kinase 70): (group enriched, 39.6 nTPM)
- FCGR1A: (cancer enriched, 25.7 nTPM)
- SIGLEC5: (group enriched, 6.0 nTPM)
- OLIG2: (cancer enhanced, 2.5 nTPM)
- PADI4: (cancer enriched, 3.7 nTPM)
- TRGV4: (group enriched, 9.3 nTPM)
- ARHGAP30: (group enriched, 75.1 nTPM)
- CD72: (group enriched, 20.9 nTPM)
- ANKLE1: (cancer enhanced, 25.7 nTPM)
- HBA1: (cancer enriched, 983.6 nTPM)
- TRH: (cancer enriched, 4.3 nTPM)
- CD33: (cancer enriched, 53.6 nTPM)
- SLFN14: (cancer enriched, 2.3 nTPM)
- DPEP2: (cancer enriched, 6.0 nTPM)
- GRID2IP: (cancer enhanced, 2.5 nTPM)
- CCND3: (cancer enhanced, 398.7 nTPM)
- AGRP: (cancer enhanced, 1.1 nTPM)
- NLRP12: (cancer enhanced, 1.8 nTPM)
- NCR3: (group enriched, 2.2 nTPM)
- GLT1D1: (cancer enhanced, 3.3 nTPM)
- GNG7: (group enriched, 15.0 nTPM)
- PATL2: (group enriched, 3.1 nTPM)
- IL12RB2: (cancer enhanced, 4.0 nTPM)
- IL2RG: (group enriched, 207.1 nTPM)
- GPR65: (group enriched, 3.6 nTPM)
- TRGV3: (group enriched, 12.4 nTPM)
- CD3G: (cancer enriched, 19.9 nTPM)
- VSIG4: (cancer enriched, 2.7 nTPM)
- TRBJ2-5: (cancer enhanced, 24.9 nTPM)
- SAP25: (cancer enhanced, 23.5 nTPM)
- TRBV7-4: (cancer enriched, 11.5 nTPM)
- DIPK1C: (group enriched, 2.5 nTPM)
- ENSG00000285245: (cancer enhanced, 1.3 nTPM)
- NTNG2: (cancer enhanced, 4.7 nTPM)
- PTGIR: (cancer enhanced, 6.4 nTPM)
- TRAV6: (group enriched, 1.7 nTPM)
- TAGAP: (group enriched, 9.9 nTPM)
- CMTM5: (cancer enhanced, 7.4 nTPM)
- FGD2: (group enriched, 3.4 nTPM)
- SEPTIN6: (group enriched, 212.4 nTPM)
- IKZF2: (cancer enhanced, 31.1 nTPM)
- MYO7B: (cancer enhanced, 24.4 nTPM)
- ENPP3: (cancer enhanced, 6.2 nTPM)
- TRBC2: (cancer enriched, 11.7 nTPM)
- TRBV4-2: (cancer enriched, 28.8 nTPM)
- IGHV3-66: (group enriched, 20.0 nTPM)
- DEFA3: (cancer enriched, 22.3 nTPM)
- ITM2A: (group enriched, 155.6 nTPM)
- GMPR: (cancer enhanced, 41.9 nTPM)
- WDR49 (WD repeat domain 49): (cancer enriched, 2.1 nTPM)
- TRBV5-4: (group enriched, 3.2 nTPM)
- CTSW: (cancer enriched, 40.7 nTPM)
- IRX1: (cancer enhanced, 8.3 nTPM)
- CR2: (group enriched, 8.6 nTPM)
- TRGV1: (group enriched, 2.4 nTPM)
- DOCK2: (group enriched, 85.2 nTPM)
- LAIR1: (group enriched, 4.3 nTPM)
- HPSE2: (group enriched, 7.4 nTPM)
- BANK1: (cancer enhanced, 10.5 nTPM)
- SH2D4B (SH2 domain containing 4B): (group enriched, 2.4 nTPM)
- TRBV7-9: (cancer enriched, 17.1 nTPM)
- WNT16: (cancer enhanced, 9.8 nTPM)
- CTSG: (cancer enriched, 517.5 nTPM)
- LGALS12: (group enriched, 16.6 nTPM)
- CLEC2B: (cancer enhanced, 37.0 nTPM)
- GBGT1: (cancer enriched, 27.2 nTPM)
- RETN: (cancer enriched, 67.0 nTPM)
- COL23A1: (cancer enhanced, 9.6 nTPM)
- CD300LB: (cancer enriched, 1.8 nTPM)
- GYPC (glycophorin C (Gerbich blood group)): (cancer enhanced, 222.8 nTPM)
- KLRF2: (group enriched, 4.1 nTPM)
- NIPSNAP3B: (cancer enhanced, 2.4 nTPM)
- LEF1: (cancer enhanced, 151.1 nTPM)
- GRAP: (group enriched, 14.8 nTPM)
- SLC6A13: (cancer enhanced, 2.3 nTPM)
- DNASE1L3: (cancer enhanced, 3.1 nTPM)
- GIMAP8: (group enriched, 1.7 nTPM)
- PTPN6: (group enriched, 169.7 nTPM)
- PRKCQ (protein kinase C theta): (cancer enriched, 18.2 nTPM)
- PTCRA: (group enriched, 9.2 nTPM)
- KIT: (cancer enhanced, 28.3 nTPM)
- TRAV4: (group enriched, 7.9 nTPM)
- TRBJ2-3: (group enriched, 77.1 nTPM)
- HBB: (cancer enriched, 132.1 nTPM)
- MEF2C: (cancer enhanced, 105.1 nTPM)
- P2RY14: (cancer enhanced, 1.6 nTPM)
- TMEM273 (transmembrane protein 273): (group enriched, 19.7 nTPM)
- SCIMP: (cancer enhanced, 11.8 nTPM)
- KCNAB2: (cancer enhanced, 141.5 nTPM)
- PDE6G: (group enriched, 12.6 nTPM)
- TRBV10-3 (T cell receptor beta variable 10-3): (cancer enriched, 3.4 nTPM)
- SLC28A3: (cancer enhanced, 2.6 nTPM)
- IRAK3: (cancer enhanced, 15.6 nTPM)
- STAT5A: (cancer enhanced, 91.6 nTPM)
- CNR2: (group enriched, 3.1 nTPM)
- EAF2: (group enriched, 31.8 nTPM)
- HBD: (group enriched, 20.4 nTPM)
- TFEC: (group enriched, 12.5 nTPM)
- HCK: (group enriched, 25.5 nTPM)
- SIT1: (group enriched, 23.7 nTPM)
- F2RL3: (cancer enhanced, 10.6 nTPM)
- LAMP5: (group enriched, 56.6 nTPM)
- CD8B: (group enriched, 8.7 nTPM)
- ARID5A: (group enriched, 22.6 nTPM)
- MYO16: (cancer enhanced, 1.6 nTPM)
- S1PR4: (group enriched, 45.8 nTPM)
- AGAP2: (cancer enhanced, 19.8 nTPM)
- HSH2D: (group enriched, 50.4 nTPM)
- PPDPFL: (cancer enhanced, 1.0 nTPM)
- ADA: (cancer enhanced, 168.9 nTPM)
- CD40LG: (cancer enriched, 2.6 nTPM)
- IGHD2-8: (cancer enriched, 3.8 nTPM)
- FOXD4L1: (cancer enhanced, 2.0 nTPM)
- RHD: (cancer enriched, 3.0 nTPM)
- SLC4A1: (cancer enriched, 15.2 nTPM)
- MS4A2: (cancer enriched, 1.9 nTPM)
- TRBJ2-1: (cancer enriched, 82.2 nTPM)
- GYPA: (cancer enriched, 32.6 nTPM)
- RNASE2: (cancer enriched, 160.0 nTPM)
- TSPOAP1: (cancer enriched, 52.6 nTPM)
- AOAH: (group enriched, 5.7 nTPM)
- LRRC14B (leucine rich repeat containing 14B): (group enriched, 9.4 nTPM)
- SUCNR1: (cancer enhanced, 11.9 nTPM)
- BIN2: (group enriched, 55.4 nTPM)
- ALDH1A2: (cancer enhanced, 31.9 nTPM)
- RCSD1: (group enriched, 131.2 nTPM)
- PIM1: (cancer enhanced, 201.7 nTPM)
- EVL: (cancer enhanced, 149.1 nTPM)
- TASL: (group enriched, 43.1 nTPM)
- PTK2B: (group enriched, 122.9 nTPM)
- PLA2G6 (phospholipase A2 group VI): (cancer enhanced, 27.8 nTPM)
- LAPTM5: (cancer enhanced, 503.4 nTPM)
- CD93: (cancer enhanced, 17.2 nTPM)
- IGLV4-3: (group enriched, 30.3 nTPM)
- IGHD3-3: (cancer enriched, 8.2 nTPM)
- PLD4: (group enriched, 34.7 nTPM)
- TRBJ2-2: (cancer enriched, 19.7 nTPM)
- TNFRSF4: (group enriched, 3.4 nTPM)
- LDLRAD2 (low density lipoprotein receptor class A domain containing 2): (cancer enhanced, 2.2 nTPM)
- LPO: (cancer enhanced, 1.4 nTPM)
- ATP8B4: (cancer enriched, 14.8 nTPM)
- C16orf54: (cancer enhanced, 15.6 nTPM)
- DENND1C: (group enriched, 21.7 nTPM)
- SLC23A1: (group enriched, 9.2 nTPM)
- KBTBD8: (group enriched, 7.8 nTPM)
- LSP1: (group enriched, 97.4 nTPM)
- SIGLEC14: (cancer enhanced, 3.2 nTPM)
- CFP: (cancer enriched, 12.2 nTPM)
- FGR: (group enriched, 21.4 nTPM)
- IL40 (interleukin 40): (group enriched, 1.1 nTPM)
- ITGA2B: (cancer enriched, 83.1 nTPM)
- EMID1: (cancer enriched, 31.5 nTPM)
- SLA: (group enriched, 36.7 nTPM)
- MYL4: (group enriched, 71.4 nTPM)
- HBG2 (hemoglobin subunit gamma 2): (cancer enriched, 3869.3 nTPM)
- CD300C: (group enriched, 5.2 nTPM)
- PDE1B: (group enriched, 8.6 nTPM)
- CCDC88B: (group enriched, 22.5 nTPM)
- IL12RB1: (group enriched, 9.4 nTPM)
- KCNK17: (cancer enhanced, 5.6 nTPM)
- TRBV20-1: (cancer enriched, 257.8 nTPM)
- CXCR2: (cancer enriched, 6.9 nTPM)
- TMPRSS11F (transmembrane serine protease 11F): (cancer enhanced, 1.0 nTPM)
- S100Z: (group enriched, 5.4 nTPM)
- GOLGA8Q: (cancer enriched, 7.6 nTPM)
- MYO1G (myosin IG): (group enriched, 88.2 nTPM)
- HCST: (group enriched, 92.4 nTPM)
- ENSG00000281179: (group enriched, 7.2 nTPM)
- PIK3AP1: (cancer enhanced, 54.3 nTPM)
- SELL (selectin L): (group enriched, 34.0 nTPM)
- DOCK11: (cancer enhanced, 23.9 nTPM)
- WT1: (cancer enhanced, 10.4 nTPM)
- ICAM4: (cancer enriched, 35.5 nTPM)
- EFHC2: (cancer enhanced, 1.6 nTPM)
- OSM: (cancer enhanced, 11.1 nTPM)
- JAKMIP1: (group enriched, 4.9 nTPM)
- CD2: (group enriched, 11.8 nTPM)
- CD1C: (group enriched, 5.3 nTPM)
- SERPINB10: (cancer enhanced, 11.5 nTPM)
- CAPSL: (cancer enhanced, 2.2 nTPM)
- SMPD3: (cancer enhanced, 11.1 nTPM)
- SHISAL2A: (group enriched, 1.3 nTPM)
- PARP15: (group enriched, 17.5 nTPM)
- APBB1IP: (group enriched, 69.3 nTPM)
- C3AR1: (cancer enhanced, 5.8 nTPM)
- DEFA1 (defensin alpha 1): (cancer enriched, 47.0 nTPM)
- TIE1: (group enriched, 14.3 nTPM)
- ARMH1: (cancer enhanced, 3.8 nTPM)
- MYLK3: (group enriched, 5.4 nTPM)
- ZBTB16: (group enriched, 9.3 nTPM)
- PLCH1 (phospholipase C eta 1): (cancer enhanced, 9.6 nTPM)
- SLC18A2: (group enriched, 9.7 nTPM)
- CD1D: (cancer enhanced, 3.3 nTPM)
- SPINK2: (group enriched, 23.4 nTPM)
- KIF21B: (group enriched, 30.9 nTPM)
- AMHR2: (group enriched, 5.0 nTPM)
- NKG7: (group enriched, 67.0 nTPM)
- KLF1 (KLF transcription factor 1): (cancer enriched, 40.9 nTPM)
- TRBV27: (cancer enriched, 3.8 nTPM)
- YPEL1: (cancer enhanced, 16.1 nTPM)
- TIFAB: (cancer enriched, 3.8 nTPM)
- SLA2: (cancer enriched, 15.2 nTPM)
- SRGN: (cancer enhanced, 1148.5 nTPM)
- TRAJ32: (cancer enhanced, 4.6 nTPM)
- SAMSN1: (group enriched, 69.1 nTPM)
- LYZ: (cancer enhanced, 764.8 nTPM)
- FCER1G: (cancer enhanced, 55.5 nTPM)
- RHCE: (cancer enriched, 5.4 nTPM)
- ITLN1: (cancer enhanced, 1.4 nTPM)
- POU4F1: (cancer enhanced, 9.4 nTPM)
- MMP25: (cancer enhanced, 2.6 nTPM)
- DOK2 (docking protein 2): (group enriched, 36.3 nTPM)
- TLR7: (group enriched, 1.5 nTPM)
- HCLS1: (group enriched, 188.6 nTPM)
- LYL1: (group enriched, 125.2 nTPM)
- SIRPB1: (cancer enhanced, 18.6 nTPM)
- HBZ: (cancer enriched, 25.2 nTPM)
- BCL6B: (cancer enhanced, 2.3 nTPM)
- BLNK: (cancer enhanced, 18.6 nTPM)
- TRAJ7: (cancer enhanced, 1.7 nTPM)
- TRGV2: (group enriched, 3.9 nTPM)
- KCNK12: (group enriched, 2.5 nTPM)
- TPSAB1: (cancer enriched, 82.8 nTPM)
- CHRFAM7A (CHRNA7 (exons 5-10) and FAM7A (exons A-E) fusion): (cancer enhanced, 2.6 nTPM)
- TRAC: (group enriched, 132.6 nTPM)
- KRT72: (cancer enriched, 2.4 nTPM)
- F13A1: (cancer enhanced, 20.7 nTPM)
- ARHGAP9: (group enriched, 36.2 nTPM)
- CLEC2A: (cancer enriched, 8.3 nTPM)
- CPXM1: (cancer enhanced, 47.1 nTPM)
- GIMAP7: (cancer enriched, 18.0 nTPM)
- SNX20: (group enriched, 17.0 nTPM)
- GNLY: (group enriched, 3.8 nTPM)
- IGHV1OR15-1 (immunoglobulin heavy variable 1/OR15-1 (non-functional)): (group enriched, 7.2 nTPM)
- CISH: (group enriched, 48.5 nTPM)
- GBP4: (cancer enhanced, 12.7 nTPM)
- TRAJ1: (group enriched, 6.4 nTPM)
- IGHV3-7: (group enriched, 220.1 nTPM)
- C11orf21: (cancer enriched, 24.8 nTPM)
- RAB44: (cancer enriched, 26.6 nTPM)
- PARVG (parvin gamma): (cancer enriched, 55.5 nTPM)
- TRAV19 (T cell receptor alpha variable 19): (cancer enriched, 35.8 nTPM)
- CCDC195 (coiled-coil domain containing 195): (group enriched, 1.0 nTPM)
- IRF8 (interferon regulatory factor 8): (group enriched, 59.6 nTPM)
- APOBEC3H: (group enriched, 6.5 nTPM)
- IGHD3-16 (immunoglobulin heavy diversity 3-16): (cancer enriched, 4.5 nTPM)
- PTGDR2: (cancer enriched, 3.4 nTPM)
- ALKAL2: (cancer enhanced, 5.7 nTPM)
- HLX: (cancer enhanced, 23.2 nTPM)
- CD3E: (cancer enriched, 125.7 nTPM)
- LTB: (cancer enhanced, 30.2 nTPM)
- CA1: (cancer enriched, 111.9 nTPM)
- SEPTIN1: (group enriched, 42.1 nTPM)
- VPREB1: (cancer enriched, 204.5 nTPM)
- IGHD2-2: (group enriched, 5.7 nTPM)
- FLT3: (cancer enriched, 28.4 nTPM)
- SLAMF1: (cancer enhanced, 14.5 nTPM)
- MPEG1: (group enriched, 10.4 nTPM)
- TRBV5-5: (cancer enriched, 25.4 nTPM)
- SIGLEC7: (group enriched, 3.5 nTPM)
- CYTL1: (cancer enhanced, 57.1 nTPM)
- HAL: (group enriched, 6.6 nTPM)
- TM6SF1: (group enriched, 10.5 nTPM)
- CD52: (group enriched, 303.1 nTPM)
- C19orf38: (group enriched, 12.4 nTPM)
- TBXT: (group enriched, 2.4 nTPM)
- GIMAP1-GIMAP5: (cancer enriched, 1.0 nTPM)
- SELPLG: (cancer enhanced, 73.4 nTPM)
- CD22: (group enriched, 48.4 nTPM)
- ITGAM (integrin subunit alpha M): (cancer enriched, 11.3 nTPM)
- MAP4K1: (group enriched, 17.7 nTPM)
- ENSG00000284931: (cancer enriched, 1897.6 nTPM)
- SPTA1: (cancer enriched, 10.3 nTPM)
- ELANE: (cancer enriched, 236.6 nTPM)
- ITGB2: (group enriched, 194.5 nTPM)
- ERG (ETS transcription factor ERG): (group enriched, 24.0 nTPM)
- VAV1: (group enriched, 68.4 nTPM)
- LCP1: (cancer enhanced, 582.6 nTPM)
- MMRN1: (cancer enhanced, 17.0 nTPM)
- TRAJ2: (cancer enriched, 5.4 nTPM)
- CEBPA: (cancer enhanced, 73.6 nTPM)
- TRDV1: (cancer enriched, 11.4 nTPM)
- CLEC12B: (cancer enhanced, 1.4 nTPM)
- PLCL2: (group enriched, 5.6 nTPM)
- LY86: (group enriched, 42.0 nTPM)
- UNCX: (cancer enhanced, 1.7 nTPM)
- GFI1: (cancer enhanced, 89.5 nTPM)
- MYOCOS: (cancer enhanced, 4.1 nTPM)
- TRAV5: (group enriched, 33.9 nTPM)
- PPP1R16B: (group enriched, 18.2 nTPM)
- IL9R: (group enriched, 18.3 nTPM)
- SPN: (cancer enhanced, 185.3 nTPM)
- PRL: (group enriched, 10.8 nTPM)
- LAT2 (linker for activation of T cells family member 2): (group enriched, 200.3 nTPM)
- TRBV28 (T cell receptor beta variable 28): (cancer enriched, 2.7 nTPM)
- SPNS3 (SPNS lysolipid transporter 3, sphingosine-1-phosphate (putative)): (cancer enriched, 40.9 nTPM)
- HLA-DRA: (group enriched, 103.6 nTPM)
- HTR1F: (cancer enhanced, 1.3 nTPM)
- RASGRP4: (cancer enriched, 7.5 nTPM)
- VAT1L: (cancer enhanced, 16.5 nTPM)
- IGLJ7: (group enriched, 10.2 nTPM)
- IGHV5-10-1 (immunoglobulin heavy variable 5-10-1): (group enriched, 1.6 nTPM)
- APOC1: (cancer enhanced, 273.6 nTPM)
- STAB1: (cancer enriched, 14.0 nTPM)
- TRAJ9: (cancer enhanced, 3.0 nTPM)
- CST7: (cancer enriched, 134.2 nTPM)
- IPCEF1: (group enriched, 6.4 nTPM)
- PRG2: (cancer enriched, 370.8 nTPM)
- RASSF5: (group enriched, 50.0 nTPM)
- PTPN22: (group enriched, 15.6 nTPM)
- MCEMP1: (cancer enriched, 17.5 nTPM)
- CD7: (group enriched, 50.4 nTPM)
- GPR141: (cancer enhanced, 4.8 nTPM)
- SIGLEC8: (cancer enriched, 2.4 nTPM)
- AKNA: (group enriched, 60.1 nTPM)
- CCR9: (cancer enriched, 6.4 nTPM)
- MS4A7: (group enriched, 7.7 nTPM)
- LTC4S: (cancer enriched, 5.6 nTPM)
- IKZF1: (group enriched, 88.6 nTPM)
- CLEC2D: (group enriched, 19.5 nTPM)
- OTOF: (cancer enhanced, 2.3 nTPM)
- IGHV1-69-2: (cancer enhanced, 1.4 nTPM)
- FOXB1: (cancer enhanced, 3.3 nTPM)
- LILRB1: (group enriched, 2.3 nTPM)
- RILPL2: (cancer enhanced, 73.1 nTPM)
- MNDA (myeloid cell nuclear differentiation antigen): (group enriched, 41.4 nTPM)
- CARD9: (cancer enriched, 13.1 nTPM)
- DYNLT5: (cancer enriched, 4.0 nTPM)
- GOLGA8M: (cancer enriched, 8.9 nTPM)
- ARPP21: (cancer enriched, 37.6 nTPM)
- CLEC9A: (group enriched, 3.6 nTPM)
- CD53: (group enriched, 176.0 nTPM)
- TRAV8-1: (cancer enhanced, 1.0 nTPM)
- TRDJ3: (cancer enriched, 23.4 nTPM)
- KRT73: (cancer enriched, 1.7 nTPM)
- SIRPB2: (cancer enhanced, 4.7 nTPM)
- CCDC69 (coiled-coil domain containing 69): (group enriched, 41.0 nTPM)
- LILRA2: (cancer enriched, 2.6 nTPM)
- SATB1: (cancer enhanced, 62.3 nTPM)
- GRIK5: (cancer enhanced, 9.9 nTPM)
- LCN6: (cancer enriched, 31.7 nTPM)
- GP1BB: (cancer enhanced, 3.0 nTPM)
- TRAJ3: (cancer enriched, 16.5 nTPM)
- KCNA6: (group enriched, 2.3 nTPM)
- STARD8: (cancer enhanced, 10.2 nTPM)
- XPNPEP2: (cancer enhanced, 1.0 nTPM)
- VENTX: (cancer enhanced, 1.8 nTPM)
- SH2D2A: (group enriched, 13.3 nTPM)
- RGS18: (cancer enriched, 18.9 nTPM)
- KLHL33 (kelch like family member 33): (cancer enhanced, 1.5 nTPM)
- GAB3: (cancer enhanced, 11.4 nTPM)
- ATG16L2: (cancer enhanced, 45.9 nTPM)
- PEAK3: (cancer enriched, 1.0 nTPM)
- CLEC12A: (cancer enriched, 21.6 nTPM)
- VIPR2: (cancer enhanced, 5.2 nTPM)
- TRAV22: (cancer enhanced, 1.3 nTPM)
- S100A12 (S100 calcium binding protein A12): (group enriched, 2.0 nTPM)
- TRAV12-1: (cancer enriched, 21.0 nTPM)
- DEFA4: (cancer enriched, 29.1 nTPM)
- CD96: (cancer enhanced, 31.3 nTPM)
- TBXAS1 (thromboxane A synthase 1): (cancer enhanced, 15.2 nTPM)
- HK3: (group enriched, 2.9 nTPM)
- APOL4 (apolipoprotein L4): (group enriched, 15.5 nTPM)
- MYO18B: (cancer enhanced, 11.3 nTPM)
- CMPK2: (cancer enhanced, 5.7 nTPM)
- GPR183: (cancer enhanced, 14.9 nTPM)
- MYCT1 (MYC target 1): (cancer enhanced, 3.6 nTPM)
- LRRC25: (cancer enhanced, 2.3 nTPM)
- FCER1A (Fc epsilon receptor Ia): (group enriched, 39.1 nTPM)
- GAPT: (group enriched, 16.2 nTPM)
- RFX8: (cancer enhanced, 5.5 nTPM)
- ANKRD55: (cancer enhanced, 7.0 nTPM)
- TSPO2: (cancer enhanced, 2.0 nTPM)
- ARHGAP4: (cancer enhanced, 90.9 nTPM)
- PLEK: (group enriched, 118.8 nTPM)
- GOLGA8R: (cancer enriched, 8.8 nTPM)
- IGLL1: (group enriched, 379.0 nTPM)
- CALN1: (group enriched, 2.4 nTPM)
- GIPC3: (cancer enhanced, 3.4 nTPM)
- NMUR1: (cancer enhanced, 1.7 nTPM)
- IGHJ1: (group enriched, 3.4 nTPM)
- TRDJ4: (cancer enhanced, 2.4 nTPM)
- SOWAHD: (cancer enhanced, 5.4 nTPM)
- TRBV19: (cancer enriched, 1.4 nTPM)
- CASS4: (group enriched, 4.6 nTPM)
- CD1A: (cancer enriched, 13.5 nTPM)
- KCNE5: (cancer enriched, 11.7 nTPM)
- GNA15: (cancer enhanced, 87.7 nTPM)
- SIGLEC10 (sialic acid binding Ig like lectin 10): (group enriched, 10.6 nTPM)
- SELP: (cancer enriched, 2.9 nTPM)
- CLC: (cancer enriched, 107.0 nTPM)
- TRAV8-4: (cancer enriched, 8.9 nTPM)
- CD226: (group enriched, 8.2 nTPM)
- TNFSF13B: (cancer enriched, 21.6 nTPM)
- LCP2: (cancer enriched, 90.8 nTPM)
- IL18RAP: (group enriched, 2.6 nTPM)
- RHOXF2: (group enriched, 3.9 nTPM)
- TRBV10-1: (cancer enriched, 2.0 nTPM)
- NTRK1: (group enriched, 9.0 nTPM)
- TRAV18: (cancer enhanced, 2.3 nTPM)
- KCNH2: (cancer enhanced, 23.5 nTPM)
- HBE1: (cancer enriched, 132.5 nTPM)
- DOK3: (group enriched, 72.6 nTPM)
- TRAV2: (group enriched, 12.5 nTPM)
- RHAG: (cancer enriched, 107.7 nTPM)
- PTPN7: (group enriched, 132.2 nTPM)
- SPAG6: (cancer enhanced, 7.4 nTPM)
- GPR171 (G protein-coupled receptor 171): (group enriched, 2.3 nTPM)
- RASAL3: (group enriched, 25.6 nTPM)
- IGHV3-20 (immunoglobulin heavy variable 3-20): (cancer enhanced, 1.5 nTPM)
- RASGRP1: (group enriched, 9.4 nTPM)
- TNF: (group enriched, 13.7 nTPM)
- CD38: (group enriched, 25.9 nTPM)
- KCNMB1: (cancer enhanced, 3.2 nTPM)
- PLVAP (plasmalemma vesicle associated protein): (group enriched, 10.7 nTPM)
- ST8SIA4 (ST8 alpha-N-acetyl-neuraminide alpha-2,8-sialyltransferase 4): (cancer enhanced, 10.5 nTPM)
